Organism: Homo sapiens
Source: miEAA, GO Annotations indirect mature

microRNAs (74):
- hsa-miR-1226-3p
- hsa-miR-1233-5p
- hsa-miR-1238-5p
- hsa-miR-1302
- hsa-miR-1343-5p
- hsa-miR-15b-5p
- hsa-miR-17-3p
- hsa-miR-181d-5p
- hsa-miR-185-3p
- hsa-miR-186-5p
- hsa-miR-1909-3p
- hsa-miR-193b-3p
- hsa-miR-194-3p
- hsa-miR-214-3p
- hsa-miR-296-3p
- hsa-miR-3117-5p
- hsa-miR-3144-5p
- hsa-miR-3191-3p
- hsa-miR-320a-3p
- hsa-miR-335-5p
- hsa-miR-3619-5p
- hsa-miR-3675-5p
- hsa-miR-370-3p
- hsa-miR-4283
- hsa-miR-4298
- hsa-miR-4300
- hsa-miR-4489
- hsa-miR-4530
- hsa-miR-455-3p
- hsa-miR-4641
- hsa-miR-4648
- hsa-miR-4652-5p
- hsa-miR-4688
- hsa-miR-4716-3p
- hsa-miR-4723-5p
- hsa-miR-4731-3p
- hsa-miR-4801
- hsa-miR-484
- hsa-miR-485-5p
- hsa-miR-5003-5p
- hsa-miR-501-5p
- hsa-miR-505-5p
- hsa-miR-5591-5p
- hsa-miR-5698
- hsa-miR-6090
- hsa-miR-615-3p
- hsa-miR-626
- hsa-miR-634
- hsa-miR-6499-3p
- hsa-miR-6510-5p
- hsa-miR-6716-5p
- hsa-miR-6722-3p
- hsa-miR-6726-5p
- hsa-miR-6743-5p
- hsa-miR-6758-5p
- hsa-miR-6778-5p
- hsa-miR-6794-5p
- hsa-miR-6798-5p
- hsa-miR-6810-5p
- hsa-miR-6827-5p
- hsa-miR-6832-5p
- hsa-miR-6856-5p
- hsa-miR-6870-5p
- hsa-miR-6873-5p
- hsa-miR-6876-3p
- hsa-miR-6884-5p
- hsa-miR-6893-3p
- hsa-miR-7111-5p
- hsa-miR-761
- hsa-miR-877-3p
- hsa-miR-920
- hsa-miR-92a-3p
- hsa-miR-93-3p
- hsa-miR-939-5p

microRNA set: positive regulation of cyclin-dependent protein kinase activity (GO:1904031)
